PMC4636226-pone.0141171.s004.xls-Genes UP mRNA-Unnamed 9
Homo sapiens, Enrichr library Rummagene signatures

Study: PMC4636226
Set type: gene sets mined from supplementary tables of open-access papers
Resource: https://rummagene.com/

Labelled up (1632):
AAGAB, AAMP, AARS1, ABCF2, ABCF2-H2BK1, ABHD12, ABHD17A, ABI3, ABRACL, ACAA1, ACAA2, ACADM, ACAT1, ACO2, ACOT8, ACP5, ACSL5, ACSS1, ACTL6A, ACTN4, ACTR2, ACTR3, ADA, ADAM10, ADAP1,
ADAR, ADGRE2, ADGRE5, ADGRG1, ADIPOR2, ADSL, AGA, AGK, AGPAT3, AGTRAP, AHCY, AHCYL1, AHSA1, AIDA, AIFM1, AK2, AKR1A1, AKR7A2, AKR7A3, AKR7L, AKT1, ALDH18A1, ALDH9A1, ALDOA, ALG1,
ALG1L2, ALG3, ALG5, ALG8, ALOX5AP, ANAPC11, ANAPC16, ANAPC5, ANP32A, ANP32CP, ANP32E, ANTKMT, ANXA1, ANXA2, ANXA2P2, ANXA4, ANXA5, ANXA6, AOAH, AP1B1, AP1S1, AP1S2, AP2A1, AP2B1, AP2M1,
AP2S1, AP3S1, AP3S2, APEH, APLP2, APMAP, APOBEC3B, APOBEC3D, APOBEC3F, APOBEC3G, APOBEC3H, APOBR, APOL1, APOL2, ARF3, ARF5, ARFGAP3, ARHGAP30, ARL2, ARL5A, ARL6IP1, ARL6IP5, ARL6IP6, ARMC6, ARPC1B,
ARPC2, ARPC3, ARPC4, ARPC5, ARPC5L, ARRB1, ARRB2, ASAH1, ASCC1, ASH2L, ATG3, ATIC, ATOX1, ATP13A2, ATP13A3, ATP1A1, ATP1B3, ATP2B4, ATP5F1A, ATP5F1B, ATP5F1C, ATP5F1D, ATP5F1E, ATP5F1EP2, ATP5MC1,
ATP5MC2, ATP5MC3, ATP5ME, ATP5MF, ATP5MK, ATP5PB, ATP5PD, ATP5PF, ATP6AP2, ATP6V0B, ATP6V0D1, ATP6V0E1, ATP6V0E2, ATP6V1D, ATP6V1F, ATPAF1, ATXN10, AURKAIP1, AZI2, B3GNT2, B4GALT3, BABAM1, BABAM2, BAG1, BANF1,
BATF, BAX, BCL2A1, BCL2L1, BCL2L12, BCL2L13, BID, BIN1, BIN2, BLOC1S1, BLVRA, BMI1, BOLA3, BORCS7, BORCS8, BRI3, BRK1, BSG, BST2, BZW2, C1GALT1, C1QBP, CACYBP, CALCOCO2, CALHM6,
CALM2, CALM3, CALR, CANX, CAP1, CAPG, CAPN1, CAPN2, CAPNS1, CAPZA1, CAPZB, CARHSP1, CASP1, CASP4, CASP5, CASP6, CASP7, CAST, CAT, CBFB, CBR1, CBX1, CCDC107, CCDC124, CCDC167,
CCDC32, CCDC85B, CCDC90B, CCDC92, CCT3, CCT5, CCT6A, CCT7, CD164, CD2, CD244, CD27, CD300A, CD320, CD38, CD3D, CD3E, CD3G, CD48, CD52, CD53, CD63, CD68, CD74, CD79B,
CD81, CD8A, CD8B, CD8B2, CD96, CDC25B, CDC26, CDC42, CDC42EP3, CDK2AP2, CDK4, CDKN1C, CDKN2D, CENPB, CENPX, CERKL, CERS2, CERS4, CFAP298, CFAP97, CFD, CFDP1, CFL1, CFLAR, CFP,
CHCHD1, CHCHD10, CHCHD2, CHCHD2P9, CHCHD3, CHCHD5, CHID1, CHMP2A, CHMP4B, CHMP4BP1, CHMP5, CHMP6, CHP1, CHST11, CHST12, CHST2, CHTF8, CIAO2A, CINP, CKLF, CKS1B, CKS2, CLIC3, CLN6, CLNS1A,
CLPP, CLPTM1L, CLSTN3, CLTB, CMAS, CMC1, CMC2, CMPK2, CMSS1, CMTM3, CMTM6, CNDP2, CNIH1, CNN2, CNPY2, CNPY3, COA3, COA4, COA6, COA8, COASY, COG4, COMMD1, COMMD3, COMMD3-BMI1,
COMMD4, COMMD7, COMMD8, COMT, COPA, COPB2, COPE, COPS6, COPS9, COPZ1, COQ4, CORO1A, CORO1B, COTL1, COX11, COX14, COX16, COX5A, COX5B, COX6A1, COX6B1, COX6C, COX7A2L, COX8A, COXFA4,
CPNE3, CPQ, CPSF3, CREB3, CREBL2, CRELD2, CRLS1, CRTAP, CSF1R, CSK, CSRP1, CST3, CST7, CSTB, CTBS, CTDNEP1, CTNNBL1, CTSA, CTSB, CTSC, CTSD, CTSH, CTSS, CTSW, CTSZ,
CUEDC2, CUL4A, CUX1, CWC27, CX3CR1, CXXC5, CYB561A3, CYB5A, CYB5B, CYB5R4, CYBA, CYBC1, CYC1, CYP4V2, CYRIB, DACT1, DAD1, DAP, DAPK3, DARS1, DBI, DBNL, DCAF11, DCAF13, DCK,
DCPS, DCTD, DCTN1, DCTN2, DCTN3, DCTPP1, DDB1, DDOST, DDRGK1, DDT, DDTL, DDX41, DDX46, DDX60, DECR1, DEK, DENND2D, DENR, DERA, DERPC, DEXI, DGUOK, DHFR, DHFR2, DHRS4,
DHRS4L1, DHRS4L2, DHRS7, DIAPH1, DMAC1, DNAJB11, DNAJC1, DNAJC10, DNASE2, DNPH1, DOK2, DPM2, DPP3, DPP4, DPY30, DRAP1, DSTN, DTX3L, DTYMK, DUSP22, DUSP23, DUT, DYNC1I2, DYNC1LI1, DYNLL1,
DYNLRB1, EAF2, EBNA1BP2, EBPL, ECH1, ECHDC1, ECHS1, ECI1, EDEM2, EEF1E1, EFCAB14, EFHD2, EFTUD2, EGLN1, EID1, EIF2AK1, EIF2AK2, EIF2S1, EIF2S2, EIF2S3, EIF2S3B, EIF3I, EIF3J, EIF4E3, EIF4EBP2,
EIF6, ELAVL1, ELF4, ELOB, ELOF1, ELOVL1, ELP6, EMC4, EMP3, ENO1, ENO3, ENSA, ENY2, EPRS1, EPS15, EPSTI1, ERAP1, ERGIC1, ERGIC2, ERH, ERP29, ERP44, ESYT1, ESYT2, ETFA,
ETFB, ETHE1, EVI2B, EXOSC1, EXOSC5, FABP5, FABP5P3, FAM110A, FAM120A, FAM162A, FAM174C, FAM204A, FAM89B, FARSA, FARSB, FAS, FBH1, FBXL8, FBXO6, FBXW5, FCER1G, FCGR3A, FCGR3B, FCN1, FCN2,
FCRL3, FCRL5, FCRL6, FDFT1, FDPS, FERMT3, FGFR1OP2, FGL2, FGR, FH, FIBP, FKBP11, FKBP1A, FKBP1C, FKBP2, FKBP3, FLI1, FLOT2, FOXN2, FTL, G6PC3, GABARAP, GALM, GALNT2, GANAB,
GAPDH, GART, GATD3, GBP1, GBP2, GBP3, GBP5, GCH1, GDE1, GDI2, GEMIN7, GET3, GFER, GFUS, GGCT, GHDC, GHITM, GIMAP4, GIMAP6, GLB1, GLIPR1, GLIPR2, GLMP, GLO1, GLRX,
GLRX3, GLRX5, GLT8D1, GLTP, GLYR1, GMDS, GMFG, GMPPA, GMPR2, GMPS, GNAI2, GNB1, GNB2, GNG2, GNG5, GNG5B, GNPDA1, GNPTAB, GNS, GOT2, GPI, GPS1, GPX1, GRB2, GRHPR,
GRK6, GRN, GSDMD, GSK3A, GSR, GSTK1, GSTM1, GSTM5, GSTO1, GSTP1, GTF3A, GTF3C6, GYS1, GZMA, GZMB, GZMH, GZMK, GZMM, H1-0, H1-10, H1-2, H2AC25, H2AX, H2AZ1, H2AZ2,
H2BC13, H3-3A, H3-5, HACD4, HADH, HADHA, HADHB, HAGH, HAT1, HAUS1, HCFC1R1, HCK, HCLS1, HCST, HDAC2, HDDC2, HDDC3, HDGF, HDGFL2, HDHD2, HDHD5, HDLBP, HELZ2, HENMT1, HERC6,
HEXB, HIGD1A, HIGD2A, HIGD2B, HIKESHI, HINT2, HLA-DRB1, HLA-DRB3, HLA-DRB4, HLA-DRB5, HM13, HMGA1, HMGN2, HMOX1, HMOX2, HNRNPA2B1, HNRNPA3, HNRNPR, HOPX, HPF1, HPRT1, HPS3, HSD17B12, HSD17B4, HSP90B1,
HSP90B2P, HSPA5, HSPA8, HSPD1, HTATIP2, IAH1, IARS2, IBTK, ICAM2, ICE2, ICMT, IDH2, IDH3A, IER3IP1, IFI27, IFI27L1, IFI27L2, IFI30, IFI35, IFI44, IFI44L, IFIH1, IFIT1, IFIT1B, IFIT3,
IFITM1, IFITM2, IFITM3, IFNGR2, IFT52, IGBP1, IGBP1C, IGLL1, IGLL5, IL10RB, IL12RB1, IL2RA, IL2RB, IL2RG, ILK, ILRUN, IMPDH1, ING4, IPO4, IQGAP1, IRF2, IRF7, ISG15, ISG20, ISOC2,
ITFG1, ITGA4, ITGAL, ITGAM, ITGB1, ITGB1BP1, ITGB2, ITGB7, ITM2C, ITPA, ITPK1, JCHAIN, JKAMP, JOSD2, JPT1, JTB, KARS1, KDELR1, KDELR2, KDSR, KHDRBS1, KIAA0040, KIAA0930, KIAA2013, KLF10,
KLF6, KLHDC3, KLRC4-KLRK1, KLRD1, KLRG1, KLRK1, KRCC1, KRT1, KRTCAP2, LAG3, LAMP2, LAMP3, LAMTOR1, LAMTOR2, LAP3, LASP1, LBHD1, LCMT1, LCP1, LCP2, LDHA, LGALS1, LGALS3, LGALS3BP, LGALS9,
LGALS9B, LGALS9C, LIMS1, LIPA, LMAN1, LMAN2, LMO4, LPAR6, LPCAT1, LPXN, LRP10, LRRC41, LRRC61, LRRC8D, LSM1, LSM10, LSM12, LSM4, LSM5, LTA4H, LY6E, LY75, LY75-CD302, LYAR, LYN,
LYPLA1, LYPLA2, LYRM1, LYZ, LZIC, M6PR, MACROH2A1, MAD2L1, MAD2L2, MAGED2, MAGOHB, MAN1A1, MAN2B2, MAP2K2, MAP2K3, MAPK1, MAPK9, MAPKAPK3, MARK2, MAT2B, MATK, MBD2, MCCC2, MCM3, MCM4,
MCM5, MCRIP1, MCTS1, MDFIC, MDH1, ME2, MEA1, MED25, METTL5, MFF, MFHAS1, MFSD1, MGAT1, MGMT, MGST3, MICOS10, MITD1, MLEC, MLH1, MNAT1, MNDA, MPC2, MPDU1, MPG, MPHOSPH6,
MPV17, MRPL11, MRPL12, MRPL14, MRPL15, MRPL16, MRPL18, MRPL21, MRPL23, MRPL24, MRPL27, MRPL28, MRPL34, MRPL36, MRPL37, MRPL40, MRPL48, MRPL51, MRPL52, MRPS11, MRPS12, MRPS15, MRPS18C, MRPS31, MRPS33,
MRPS34, MRPS5, MRPS6, MS4A7, MSN, MSRB1, MT1X, MT2A, MTCH2, MTG1, MTHFD1, MTIF3, MTPN, MVP, MX1, MX2, MXRA7, MYCBP, MYD88, MYDGF, MYG1, MYL12A, MYL12B, MYL6, MYL6B,
MYO1F, MYO1G, MZB1, NAA11, NAA38, NABP2, NACC1, NADK, NAPA, NARF, NASP, NAXE, NBR1, NCAPD2, NCKAP1L, NDRG3, NDUFA1, NDUFA10, NDUFA11, NDUFA12, NDUFA13, NDUFA2, NDUFA7, NDUFA8, NDUFA9,
NDUFAB1, NDUFAF2, NDUFAF3, NDUFB1, NDUFB10, NDUFB2, NDUFB3, NDUFB5, NDUFB6, NDUFB7, NDUFB8, NDUFB9, NDUFC2, NDUFC2-KCTD14, NDUFS4, NDUFS6, NDUFS7, NDUFS8, NEDD8, NEK7, NELFB, NGLY1, NHERF1, NHP2, NIBAN1,
NIPSNAP1, NIT2, NKG7, NME1, NME1-NME2, NME2, NME2P1, NMI, NMRAL1, NNT, NOC2L, NOMO1, NOMO2, NOMO3, NOP10, NPC2, NPDC1, NPRL3, NPTN, NQO2, NRDC, NSFL1C, NSMCE1, NT5C, NT5C3A,
NT5DC1, NTAN1, NTPCR, NUCB1, NUCB2, NUDT1, NUDT2, NUDT22, NUDT5, NUP42, NUTF2, OAS1, OAS2, OAS3, OASL, OAZ1, OAZ2, OCEL1, OGDH, OLA1, OPTN, ORC3, ORC4, ORMDL2, OS9,
OSTC, OSTF1, OSTM1, OXCT1, P2RX5, P4HB, PA2G4, PAFAH1B3, PAICS, PAK2, PANK2, PAPSS1, PARK7, PARP1, PARP12, PARP16, PARP4, PARP9, PARVB, PATL2, PCBP1, PCCB, PCID2, PCK2, PCMT1,
PCNA, PDAP1, PDCD10, PDCD2, PDCD5, PDCD6, PDE6D, PDHA1, PDIA3, PDIA4, PDIA6, PDLIM1, PDLIM2, PDS5A, PDXK, PEA15, PEF1, PEPD, PFDN1, PFDN4, PFKL, PFKP, PFN1, PGAM1, PGAM4,
PGAM5, PGD, PGLS, PGM1, PHB1, PHF11, PHPT1, PI4K2B, PIGK, PIGP, PIGY, PIK3AP1, PIM1, PIN1, PIP4K2A, PITPNA, PITPNB, PKM, PLAC8, PLEK, PLEKHF2, PLEKHJ1, PLGRKT, PLPBP, PLPP5,
PLSCR1, PLSCR3, PMAIP1, PMVK, PNKD, PNP, POC1B, POLD2, POLD4, POLR2E, POLR2F, POLR2G, POLR2L, POMP, PPA1, PPA2, PPIA, PPIB, PPID, PPIE, PPM1G, PPP1CA, PPP1CC, PPP1R14B, PPP1R7,
PPP2CB, PPP2R5D, PPP3CB, PPP4C, PPP6R1, PPT1, PRAF2, PRCP, PRDM1, PRDX1, PRDX2, PRDX3, PRDX4, PRDX5, PRDX6, PREB, PRELID1, PRF1, PRKACA, PRKAG1, PRMT1, PRMT5, PRPS2, PRPSAP1, PRR13,
PRR5, PRR5L, PRSS23, PSAP, PSENEN, PSMA2, PSMA3, PSMA4, PSMA5, PSMA6, PSMA7, PSMB1, PSMB10, PSMB2, PSMB6, PSMC3, PSMC4, PSMC5, PSMD1, PSMD10, PSMD13, PSMD14, PSMD2, PSMD4, PSMD8,
PSMD9, PSME1, PSME2, PSME3IP1, PSMF1, PSMG1, PTDSS1, PTEN, PTGER2, PTGES3, PTGR3, PTMS, PTP4A2, PTPA, PTPN12, PTPN18, PTPN2, PTPN22, PTPN9, PTPRC, PTPRCAP, PTPRF, PTTG1, PTTG2, PTTG3P,
PYCARD, PYHIN1, QDPR, QTMAN, RAB10, RAB11A, RAB27A, RAB29, RAB37, RAB4B, RAB5B, RAB5IF, RABGAP1L, RAC2, RAD51C, RALB, RALBP1, RALY, RAN, RANBP1, RAP1A, RB1, RBBP4, RBBP7, RBCK1,
RBIS, RBX1, RCC1, RDH11, RECQL, REEP5, RER1, RFC4, RFXANK, RGS19, RGS3, RHOA, RHOB, RHOC, RHOT1, RIGI, RINL, RNASEH2B, RNASEH2C, RNASEK, RNF130, RNF167, RNF181, RNF187, RNF213,
RNF31, RNPEP, ROMO1, RPA1, RPA2, RPA3, RPL22L1, RPL23A, RPN1, RPN2, RPP25L, RPS27L, RPS6KA1, RPS6KA4, RPUSD3, RRAGC, RRAS, RRM2, RSAD2, RSU1, RTCB, RTF2, RTL8A, RTL8B, RTL8C,
RTN3, RUFY1, RUVBL1, RUVBL2, RWDD4, S100A10, S100A11, S100A4, S100A6, S100A8, S100A9, S1PR5, SAE1, SAMD3, SAMD9L, SAMHD1, SAMM50, SAR1B, SARNP, SASH3, SCAMP2, SCAMP4, SCP2, SDF2L1, SDF4,
SDHAF3, SDHB, SDHC, SDHD, SEC11A, SEC11C, SEC13, SEC23B, SEC31A, SEC61A1, SEC61B, SEC61G, SEL1L3, SELENOF, SELENOH, SELENOS, SELL, SELPLG, SEM1, SEPHS1, SEPTIN2, SEPTIN6, SEPTIN7, SERF2, SERGEF,
SERPINA1, SERPINB1, SERPINB6, SET, SETD3, SETSIP, SF3A3, SFT2D1, SH2D3C, SH3BGRL, SH3BGRL3, SH3BP1, SH3BP5, SH3GLB1, SHFL, SHISA5, SHKBP1, SHMT2, SIDT2, SIGMAR1, SIL1, SIRPB1, SIRPG, SIRT2, SIT1,
SKA2, SKIC8, SKP1, SLA2, SLAMF6, SLAMF7, SLC25A11, SLC25A20, SLC25A46, SLC25A5, SLC35A4, SLC35B1, SLC35B2, SLC35D2, SLC38A10, SLC39A1, SLC39A3, SLC39A8, SLC40A1, SLC46A3, SLC50A1, SLC66A3, SLC71A2, SLX9, SMARCB1,
SMIM11, SMIM20, SMIM29, SMIM30, SMS, SNAP23, SNAP29, SNAPIN, SND1, SNF8, SNRNP25, SNRPA, SNRPC, SNRPD3, SNX1, SNX14, SNX15, SNX17, SNX3, SNX32, SNX5, SNX6, SOAT1, SOD1, SP100,
SP110, SP140, SP140L, SPACDR, SPAG7, SPATS2L, SPCS1, SPCS2, SPG21, SPI1, SPN, SPON2, SPPL2A, SPRYD3, SPTLC2, SQOR, SREBF2, SRF, SRI, SRM, SRP14, SRPK1, SSBP1, SSBP4, SSNA1,
SSR1, SSR3, SSRP1, SSU72, ST6GAL1, STAMBP, STARD3NL, STAT1, STAT2, STIP1, STK16, STK24, STK40, STMN1, STOM, STOML2, STRADB, STT3A, STX11, STX8, STXBP2, SUB1, SUCLG1, SUCLG2, SUGT1,
SUMO2, SUPT4H1, SUZ12, SYNGR2, SYTL3, TADA3, TAF10, TAF12, TAGLN2, TALDO1, TANGO2, TAPBPL, TARS1, TATDN1, TAX1BP3, TBC1D1, TBC1D10B, TBCA, TBCB, TBX21, TCEA1, TCEAL8, TCTA, TESC, TEX264,
TFDP1, TFDP3, TGFBR3, THAP4, THEMIS, THEMIS2, THOC6, THOC7, THOP1, TIFA, TIGIT, TIMM13, TIMM8B, TIMMDC1, TIMP1, TKFC, TLN1, TM7SF3, TM9SF2, TMBIM4, TMBIM6, TMCO1, TMED10, TMED2, TMED3,
TMED9, TMEM101, TMEM106C, TMEM126B, TMEM141, TMEM147, TMEM14B, TMEM14C, TMEM14DP, TMEM14EP, TMEM160, TMEM179B, TMEM205, TMEM208, TMEM214, TMEM218, TMEM230, TMEM250, TMEM256, TMEM258, TMEM35B, TMEM59, TMEM87B, TMOD3, TMSB10,
TMX1, TMX2, TNFRSF1B, TNFSF10, TNFSF12, TNFSF12-TNFSF13, TOR1A, TOR2A, TOR3A, TPD52L2, TPGS2, TPM3, TPP1, TPRKB, TPST2, TRADD, TRAF7, TRAFD1, TRAM1, TRANK1, TRAPPC1, TRAPPC3, TRAPPC5, TREX1, TRIM14,
TRIM21, TRIM25, TRIM69, TRMT112, TRNAU1AP, TRPV2, TSEN15, TSLIG1, TSPAN17, TSPAN31, TSPO, TSR3, TTC1, TTC38, TUBA1B, TUBA1C, TWF2, TXN, TXN2, TXNDC12, TXNDC15, TXNDC17, TXNDC5, TXNL1, TXNL4A,
TXNRD1, TYMP, TYROBP, UAP1, UBA3, UBA5, UBB, UBE2A, UBE2E1, UBE2E3, UBE2J1, UBE2K, UBE2L3, UBE2L5, UBE2L6, UBE2M, UBE2V2, UBL5, UBL7, UBQLN4, UBR7, UBXN11, UCHL3, UCHL5, UCP2,
UFC1, UFD1, UGP2, UNC119, UNC45A, UNC50, UNC93B1, UPP1, UQCC2, UQCR10, UQCRC1, UQCRFS1, UQCRFS1P1, UQCRH, UQCRHL, UQCRQ, URM1, UROD, USB1, USO1, USP18, USP41P, VAMP5, VAMP8, VASP,
VAT1, VCL, VDAC1, VDAC3, VIM, VKORC1, VMP1, VPS26B, VPS26C, VPS29, VPS35, VPS35L, VPS36, VPS72, VRK3, VSIR, VTI1B, WARS1, WASHC3, WBP1L, WDR1, WDR11, WDR54, WDR77, WDR83OS,
WRNIP1, WSB2, XAF1, XBP1, XPOT, XRCC1, XRCC5, XTBD1, YARS1, YBX1, YIF1A, YIF1B, YIPF1, YWHAE, YWHAH, YWHAQ, ZBP1, ZBTB7B, ZDHHC12, ZDHHC2, ZDHHC3, ZEB2, ZMAT5, ZNF106, ZNF512,
ZNF524, ZNF664, ZNF688, ZNHIT1, ZNRD2, ZSWIM7, ZYX
